Organism: Candida albicans SC5314
Source: Candida Genome Database phenotype annotations

Genes whose perturbation gives this phenotype (1):
- UGA3 (Uga3p): null, homozygous diploid, systematic mutation set, strongly decreased PMID:20041210

Phenotype: utilization of nitrogen source: decreased (GABA)
Parent terms: is a utilization of nitrogen source: decreased
